Organism: Homo sapiens
Source: miEAA, NPInter precursor

microRNAs (2):
- hsa-mir-196a-2
- hsa-mir-222

microRNA set: TATDN2
